# ZNF366 (zinc finger protein 366) (part 2 of 2)

Organism: Homo sapiens
Source: TFLink, small- and large-scale evidence

Targets, continued:
MLXIPL, MMADHC, MMD, MME, MMP14, MMP16, MMP7, MMP8, MMP9, MNT, MOB3A, MOGS, MON2, MORF4L1, MORF4L2, MOV10, MPC2, MPG, MPI, MPO, MPP1, MPP2, MPZ, MPZL1, MR1,
MRAS, MRC1, MRC2, MRFAP1, MROH2A, MROH7, MRPL1, MRPL35, MRPL41, MRPL44, MRPL9, MRPS23, MRPS28, MRPS30, MRTFA, MS4A18, MS4A4E, MS4A6A, MSANTD2, MSANTD3, MSC, MSH3, MSL1, MSL2, MSL3,
MSR1, MSRB1, MSRB2, MSX1, MTARC2, MTCL1, MTCP1, MTDH, MTF2, MTG2, MTHFD1, MTHFD2L, MTHFS, MTIF2, MTMR11, MTMR14, MTMR2, MTOR, MTPN, MTR, MTRES1, MTREX, MTRF1, MTUS1, MTUS2,
MUC13, MUC16, MUC6, MUTYH, MX1, MX2, MXD1, MXI1, MYADM, MYB, MYBPC1, MYBPC2, MYC, MYCBP2, MYEOV, MYH11, MYH7B, MYL11, MYL12B, MYL3, MYL4, MYL6B, MYLIP, MYO15A, MYO15B,
MYO18A, MYO18B, MYO19, MYO1B, MYO1C, MYO1D, MYO1E, MYO1G, MYO9B, MYOF, MYOM2, MYOM3, MYOZ1, MYOZ3, N4BP1, NAA50, NAA60, NAALADL2, NAB1, NAB2, NABP1, NABP2, NACAD, NAE1, NAGA,
NAGK, NAIF1, NAMPT, NAP1L1, NAT1, NAT10, NAT14, NBEA, NBL1, NBPF11, NBPF12, NBPF15, NBPF9, NCAM1, NCAPG2, NCBP1, NCBP2L, NCBP3, NCF2, NCOA1, NCOA2, NCOA6, NCOA7, NCOR1, NCOR2,
NCR1, NDC1, NDNF, NDP, NDRG1, NDRG2, NDST4, NDUFA8, NDUFA9, NDUFB1, NDUFC1, NDUFS2, NDUFS3, NDUFS7, NDUFV2, NECAB2, NECAP2, NECTIN2, NEDD4, NEDD4L, NEDD8, NEDD8-MDP1, NEDD9, NEK1, NEK11,
NEK6, NEK7, NEK9, NEMP1, NEU3, NEXN, NF1, NFAT5, NFATC3, NFE2L2, NFIA, NFIC, NFIL3, NFIX, NFKB1, NFKBIA, NFKBID, NFKBIE, NFKBIL1, NFKBIZ, NFX1, NFYB, NFYC, NGFR, NGLY1,
NHS, NHSL1, NIBAN1, NIBAN2, NIBAN3, NICN1, NIF3L1, NINJ1, NINJ2, NIPA2, NIPAL4, NIPBL, NIPSNAP2, NIT1, NKAIN4, NKAP, NKAPD1, NKAPL, NKD2, NKIRAS1, NKX2-2, NKX3-1, NLGN1, NLK, NLRC4,
NLRC5, NLRP12, NLRP3, NME1, NME2, NME7, NOAZFP, NOCT, NOL4L, NOL6, NOL8, NONO, NOP10, NOP2, NOPCHAP1, NOSIP, NOTCH4, NOVA1, NOX5, NPAS3, NPAT, NPEPL1, NPEPPS, NPLOC4, NPM1,
NPR1, NPTN, NQO2, NR1D2, NR1H2, NR1H3, NR2C2, NR2F1, NR3C1, NR4A2, NR4A3, NR6A1, NRBP1, NREP, NRG1, NRG4, NRL, NRM, NRN1, NRP1, NRP2, NRSN2, NRXN2, NSD3, NSFL1C,
NSMCE2, NSMF, NSUN4, NTAN1, NTF4, NTHL1, NTMT1, NTNG2, NTRK2, NTSR1, NUBPL, NUDT1, NUDT10, NUDT16, NUDT17, NUDT22, NUDT4, NUDT4B, NUDT5, NUF2, NUFIP2, NUMA1, NUMB, NUP155, NUP188,
NUP214, NUP42, NUP62, NUSAP1, NUTF2, NUTM1, NXF1, NXN, NXNL2, NXPH4, OAS1, OASL, OAZ3, OBI1, OBSL1, OCC1, OCIAD2, ODAD1, ODAD2, OGA, OGDH, OGFRL1, OLA1, OLFM2, OLFML2B,
OLR1, ONECUT2, OPN3, OPTN, OR51J1, OR7G3, ORAI1, ORC1, ORC2, ORC4, ORC6, OS9, OSBP, OSBPL11, OSBPL7, OSCAR, OSER1, OSGEP, OSGIN2, OSM, OST4, OSTM1, OTOP2, OTUD3, OTUD5,
OTUD6B, OXCT1, OXER1, OXNAD1, OXSR1, P2RX4, P2RX5, P2RY12, P2RY13, P2RY14, P2RY6, P2RY8, P3H1, P3H3, P4HA1, P4HA2, P4HA3, PABIR2, PABIR3, PABPC1, PABPC4, PACC1, PACSIN1, PAFAH1B1, PAIP2,
PAK1, PALM2AKAP2, PALS1, PAM, PAMR1, PAN3, PANK2, PAPLN, PAPPA, PAPSS1, PAPSS2, PAQR5, PARD6A, PARN, PARP1, PARP10, PARP2, PARP3, PARVB, PATL1, PATL2, PATZ1, PAWR, PAX3, PAX6,
PAX8, PAX9, PAXBP1, PBK, PBX1, PBX2, PBX3, PBX4, PCBP2, PCBP3, PCCA, PCDH1, PCDH10, PCDH12, PCDH9, PCED1B, PCGF1, PCGF2, PCID2, PCIF1, PCK2, PCM1, PCNX2, PCOLCE, PCP4L1,
PCTP, PCYOX1, PDC, PDCD10, PDCD1LG2, PDCD4, PDCD6IP, PDCD7, PDE12, PDE1B, PDE2A, PDE3A, PDE4B, PDE4D, PDE6D, PDE7A, PDE8A, PDGFB, PDGFC, PDLIM2, PDLIM7, PDP1, PDP2, PDS5A, PDS5B,
PDSS1, PDSS2, PDXK, PDZD4, PDZD8, PEA15, PECAM1, PECR, PEG10, PELI2, PELO, PER1, PER3, PES1, PEX13, PEX3, PFKL, PFKM, PFKP, PFN1, PFN3, PGA3, PGAP1, PGAP4, PGAP6,
PGCKA1, PGD, PGGT1B, PGM2L1, PHACTR2, PHAX, PHC1, PHC2, PHF1, PHF12, PHF19, PHF2, PHF21A, PHF23, PHF3, PHGDH, PHKB, PHLDA2, PHLDB1, PHLDB3, PHOSPHO1, PHOSPHO2, PHRF1, PHYHIPL, PI16,
PIAS1, PIAS3, PICALM, PIGM, PIGP, PIGR, PIGS, PIGW, PIH1D2, PIK3CA, PIK3CD, PIK3R1, PIK3R3, PIK3R4, PIK3R5, PILRA, PIMREG, PIN4, PIP4K2A, PIP4K2B, PIP4P1, PIP4P2, PIPOX, PISD, PITPNC1,
PITPNM1, PITPNM2, PITX1, PITX2, PITX3, PIWIL2, PIWIL4, PJVK, PKD1, PKD2, PKM, PKN2, PKNOX2, PKP1, PKP3, PLA1A, PLA2G4A, PLA2G6, PLAC8, PLAG1, PLAGL1, PLAGL2, PLAU, PLB1, PLBD1,
PLCB1, PLCH1, PLCXD2, PLD2, PLD4, PLEK, PLEKHA4, PLEKHA5, PLEKHA7, PLEKHG2, PLEKHG3, PLEKHH3, PLEKHM1, PLEKHO1, PLIN2, PLOD1, PLOD3, PLP1, PLPP3, PLPP6, PLPPR2, PLRG1, PLS1, PLTP, PLXDC1,
PLXNA3, PLXNC1, PLXND1, PMAIP1, PMFBP1, PMP22, PMPCB, PNCK, PNISR, PNKP, PNN, PNP, PNPLA1, PNPLA4, PNPLA7, PNPO, PNRC1, PNRC2, POGLUT1, POGLUT3, POLA1, POLA2, POLD1, POLD4, POLDIP3,
POLG, POLG2, POLK, POLQ, POLR1B, POLR1C, POLR1D, POLR1H, POLR2A, POLR2D, POLR2G, POLR2H, POLR3C, POLR3D, POLR3E, POLR3GL, POLR3H, POMP, POP5, POR, POT1, POU2F1, POU2F2, POU3F2, POU6F1,
POU6F2, PPA2, PPARA, PPARG, PPARGC1B, PPCDC, PPEF1, PPFIA1, PPFIA4, PPFIBP1, PPIA, PPID, PPIE, PPIL2, PPIL3, PPIL6, PPM1D, PPM1F, PPM1N, PPME1, PPP1CC, PPP1R12A, PPP1R12B, PPP1R12C, PPP1R14A,
PPP1R14B, PPP1R15A, PPP1R16A, PPP1R16B, PPP1R18, PPP1R3B, PPP1R3F, PPP1R9B, PPP2CB, PPP2R1A, PPP2R1B, PPP2R2A, PPP2R5C, PPP2R5D, PPP3CA, PPP3CC, PPP3R1, PPP4R1, PPP4R3A, PPP4R3B, PPP5D1P, PPP6R1, PPP6R3, PPT1, PPTC7,
PRAG1, PRAM1, PRAME, PRC1, PRCC, PRCP, PRDM1, PRDM10, PRDM11, PRDM15, PRDM6, PRDM8, PRDX1, PRDX5, PRDX6, PREP, PREX1, PREX2, PRKAG2, PRKAR1A, PRKCA, PRKCB, PRKCD, PRKCE, PRKCH,
PRKCI, PRKD3, PRKRA, PRMT1, PRMT5, PROCA1, PROCR, PROZ, PRPF19, PRPF38A, PRPF40A, PRPSAP1, PRPSAP2, PRR11, PRR13, PRR16, PRR5L, PRR7, PRRC2A, PRRC2B, PRRC2C, PRRT2, PRRX1, PRSS22, PRSS36,
PRSS41, PRTFDC1, PRUNE2, PRXL2A, PRXL2C, PSAP, PSAT1, PSEN1, PSIP1, PSKH1, PSMB10, PSMB2, PSMB3, PSMB6, PSMC5, PSMD11, PSMD13, PSMD7, PSME1, PSME3, PSME3IP1, PSPH, PTBP1, PTCH1, PTGER2,
PTGER4, PTGES3, PTGFRN, PTGIR, PTGIS, PTGR2, PTGS2, PTH1R, PTH2, PTK2B, PTMA, PTMS, PTPN12, PTPN18, PTPN4, PTPN7, PTPRD, PTPRG, PTPRH, PTPRO, PTRH2, PTS, PTTG1IP, PTX3, PUM1,
PUM2, PURB, PUS10, PUSL1, PXDC1, PXK, PXN, PXYLP1, PYCARD, PYGB, QKI, QPCT, QRICH1, QRSL1, QSER1, QSOX1, QTMAN, R3HDM2, RAB11B, RAB11FIP1, RAB11FIP2, RAB11FIP5, RAB12, RAB13, RAB17,
RAB27A, RAB29, RAB31, RAB33B, RAB34, RAB35, RAB3A, RAB3C, RAB43, RAB4B, RAB5A, RAB6A, RAB7B, RAB8B, RAB9A, RABEP1, RABGAP1L, RABGEF1, RABL3, RACGAP1, RAD1, RAD51, RAD51B, RAD52, RAD54B,
RAE1, RAF1, RAI1, RALGAPB, RALY, RAMP1, RANBP9, RANGAP1, RAP1GAP, RAP1GDS1, RAPGEF1, RAPGEF2, RAPGEFL1, RAPH1, RARA, RARG, RARS1, RASA1, RASD2, RASGEF1B, RASGRF1, RASGRP3, RASGRP4, RASL10A, RASSF1,
RASSF2, RB1, RBBP4, RBBP6, RBBP7, RBFA, RBFOX2, RBIS, RBM12B, RBM14, RBM23, RBM34, RBM47, RBMS2, RBMS3, RBMXL1, RBP7, RBPJ, RBPJL, RBPMS, RBSN, RBX1, RC3H2, RCAN1, RCBTB2,
RCC2, RCCD1, RCHY1, RCL1, RCN1, RCOR1, RCOR3, RCSD1, RDM1, REEP5, REL, RELA, RELT, REM2, REPIN1, REPS1, RER1, RERE, RERG, REV1, REV3L, REXO1, REXO5, RFC2, RFK,
RFTN1, RFX2, RFX3, RFX4, RFX7, RGL1, RGL2, RGL3, RGMB, RGS12, RGS14, RGS18, RGS20, RGS3, RGS6, RGS9, RHBDD2, RHBDD3, RHBDF1, RHBDL3, RHCE, RHEB, RHEX, RHOBTB2, RHOBTB3,
RHOC, RHOF, RHOG, RHOQ, RIC8B, RILP, RIMKLB, RIMS3, RIN3, RING1, RINL, RIOK2, RIOK3, RIOX1, RIOX2, RIPOR1, RIPOR3, RMDN3, RMI1, RMP64, RNASE4, RNASE6, RNASEK-C17orf49, RND1, RND3,
RNF115, RNF125, RNF13, RNF135, RNF14, RNF144A, RNF145, RNF166, RNF167, RNF170, RNF19A, RNF19B, RNF2, RNF20, RNF213, RNF215, RNF217, RNF43, RNF5, RNF6, RNF8, RNFT2, RNGTT, RNH1, RNPEP,
RNPEPL1, RNPS1, ROBO2, ROBO4, ROCK1, ROCK2, ROGDI, ROR1, RORB, RPA3, RPH3AL, RPL11, RPL12, RPL14, RPL15, RPL17, RPL17-C18orf32, RPL18, RPL22L1, RPL23, RPL23A, RPL24, RPL26, RPL27, RPL3,
RPL31, RPL34, RPL36, RPL36A, RPL36A-HNRNPH2, RPL38, RPL4, RPL41, RPL5, RPL6, RPLP0, RPRD1A, RPRD1B, RPRD2, RPRM, RPS15, RPS15A, RPS19, RPS19BP1, RPS2, RPS26, RPS27A, RPS29, RPS3, RPS4X,
RPS6KA1, RPS6KA3, RPS7, RPS9, RPTOR, RPUSD1, RPUSD3, RRAGD, RRAS, RRM2B, RRP15, RSF1, RSPH3, RSPH4A, RSPO2, RSPO3, RSPRY1, RSRP1, RTCB, RTN1, RTN2, RTN4, RTN4IP1, RUBCNL, RUFY1,
RUFY3, RUNX1, RUNX3, RUSC1, RUVBL1, RUVBL2, RWDD3, RXFP1, RXFP4, RXRA, RYR3, S100A11, S100A13, S100A16, S100A4, S100A6, S100A7P3, S100A8, S100A9, S100PBP, S1PR1, SAA1, SACM1L, SAE1, SAG,
SALL1, SALL2, SAMD13, SAMD9L, SAMHD1, SAP130, SAP30, SAP30L, SART3, SASH1, SASS6, SAT1, SATB1, SATB2, SAV1, SAXO5, SBDS, SBF2, SBK1, SC5D, SCAF11, SCAF4, SCAMP4, SCAND3, SCAP,
SCARA3, SCARB1, SCARF1, SCCPDH, SCD5, SCG3, SCIMP, SCLY, SCML4, SCN1A, SCN1B, SCN2B, SCN4B, SCN9A, SCNM1, SCNN1B, SCNN1G, SCO1, SCOC, SCPEP1, SCRN3, SCRT1, SCRT2, SCUBE2, SCUBE3,
SCYL1, SCYL2, SCYL3, SDC2, SDC3, SDCBP2, SDCCAG8, SDF2, SDHAF3, SDS, SEC11A, SEC14L1, SEC14L3, SEC23A, SEC23IP, SEC24B, SEC24D, SEC61B, SEC63, SECISBP2, SEH1L, SEL1L, SEL1L2, SEL1L3, SELENOF,
SELENOM, SELENOW, SELL, SELPLG, SEM1, SEMA3A, SEMA3C, SEMA3D, SEMA4A, SEMA4D, SEMA5B, SEMA6D, SENP1, SEPHS1, SEPTIN10, SEPTIN11, SEPTIN2, SEPTIN4, SEPTIN9, SERINC1, SERP1, SERPINB2, SERPINB6, SERPINB8, SERPINI1,
SERTAD2, SERTAD4, SESN1, SESN3, SETD1B, SETD5, SETD7, SETD9, SETDB1, SETX, SEZ6L, SF1, SFN, SFRP5, SFT2D1, SFT2D3, SFTA2, SGCE, SGF29, SGK1, SGK3, SGMS2, SGPP2, SGTB, SH2B2,
SH2D2A, SH2D4A, SH2D5, SH2D7, SH3BGR, SH3BGRL, SH3BP1, SH3BP4, SH3BP5L, SH3D19, SH3GL1, SH3TC1, SH3TC2, SHC1, SHISA5, SHISAL2B, SHOC2, SHOX2, SHQ1, SIAE, SIAH1, SIDT1, SIDT2, SIGLEC15, SIGLEC6,
SIGLEC9, SIL1, SIN3A, SINHCAF, SIPA1L1, SIPA1L2, SIPA1L3, SIRPA, SIRPB1, SIRPB2, SIRT1, SIRT3, SIRT5, SIRT6, SIX1, SIX2, SIX4, SIX5, SKA2, SKAP2, SKIC8, SKIDA1, SKIL, SLA, SLAIN1,
SLAIN2, SLAMF1, SLAMF8, SLC12A4, SLC12A6, SLC12A9, SLC13A2, SLC15A2, SLC15A3, SLC16A1, SLC16A13, SLC16A2, SLC16A3, SLC16A6, SLC16A9, SLC17A2, SLC18A1, SLC18B1, SLC1A3, SLC1A4, SLC1A5, SLC20A1, SLC20A2, SLC22A23, SLC22A4,
SLC22A5, SLC23A2, SLC24A1, SLC24A4, SLC25A14, SLC25A19, SLC25A21, SLC25A23, SLC25A25, SLC25A27, SLC25A28, SLC25A40, SLC25A43, SLC25A45, SLC25A46, SLC25A6, SLC26A10P, SLC26A9, SLC27A1, SLC27A3, SLC2A13, SLC2A3, SLC2A5, SLC30A10, SLC33A2,
SLC35A5, SLC35B2, SLC35F2, SLC35F3, SLC35F5, SLC35H1, SLC36A1, SLC37A2, SLC38A1, SLC38A10, SLC38A6, SLC39A10, SLC39A13, SLC39A8, SLC3A2, SLC41A2, SLC43A1, SLC43A2, SLC43A3, SLC44A1, SLC44A2, SLC49A4, SLC4A1AP, SLC4A5, SLC4A7,
SLC50A1, SLC51A, SLC66A2, SLC67A1, SLC6A1, SLC6A12, SLC6A2, SLC6A6, SLC6A8, SLC7A1, SLC7A5, SLC7A6, SLC7A7, SLC7A8, SLC8A1, SLC8A3, SLC9A1, SLC9A5, SLC9A6, SLC9A8, SLCO2A1, SLCO2B1, SLCO3A1, SLFN11, SLFN13,
SLFN5, SLIT1, SLIT3, SLITRK3, SLPI, SLTM, SLX4IP, SMAD1, SMAD2, SMAD3, SMAD5, SMAD6, SMAP2, SMARCA2, SMARCC2, SMARCD2, SMARCD3, SMCHD1, SMCO4, SMCR8, SMG1, SMG6, SMG7, SMIM10, SMIM10L1,
SMIM15, SMIM19, SMIM20, SMIM26, SMIM35, SMNDC1, SMPD2, SMS, SMU1, SMURF2, SNAI3, SNAP23, SNAP29, SNAPC2, SNCA, SND1, SNRNP200, SNRNP40, SNRPA, SNRPB, SNRPC, SNRPF, SNTB1, SNTB2, SNX10,
SNX14, SNX16, SNX21, SNX27, SNX30, SNX32, SNX8, SOAT2, SOCS1, SOCS2, SOCS3, SOD2, SORBS3, SORL1, SORT1, SOS1, SOWAHC, SOWAHD, SOX2, SOX4, SOX6, SOX8, SP1, SP100, SP110,
SP140, SP3, SP4, SP7, SP8, SPA17, SPACDR, SPAG17, SPAG4, SPARC, SPART, SPAST, SPATA1, SPATA12, SPATA18, SPATS2L, SPECC1, SPEF2, SPESP1, SPG21, SPG7, SPHK1, SPHK2, SPI1, SPIDR,
SPIN1, SPIN4, SPINK1, SPINK2, SPN, SPNS1, SPNS2, SPOCD1, SPOPL, SPPL2A, SPPL3, SPRED1, SPRED2, SPRED3, SPRING, SPRY1, SPRY2, SPRYD3, SPTAN1, SPTBN1, SPTBN4, SQSTM1, SRBD1, SRC, SRCAP,
SRCIN1, SRD5A3, SREBF1, SRF, SRGAP1, SRGAP3, SRL, SRP14, SRPK2, SRPX2, SRR, SRRM2, SRSF10, SRSF11, SRSF3, SRSF7, SSBP1, SSBP2, SSBP3, SSC5D, SSH2, SSR1, SSTR3, SSUH2, SSX2IP,
ST14, ST20, ST3GAL1, ST3GAL2, ST3GAL5, ST6GAL1, ST6GALNAC4, ST7, STAG1, STAG2, STAM, STAMBP, STARD13, STARD3, STARD3NL, STARD6, STAT3, STAT5A, STAT6, STAU1, STC2, STIM2, STIMATE, STIMATE-MUSTN1, STING1,
STK10, STK11, STK3, STK32B, STK36, STK4, STK40, STKLD1, STON1, STPG1, STRADA, STRAP, STRN3, STRN4, STT3A, STT3B, STX11, STX16, STX16-NPEPL1, STX6, STX7, STXBP2, STYK1, SUCLG1, SUGT1,
SUMO1, SUMO2, SUN1, SUN2, SUPT4H1, SUPT6H, SUPT7L, SURF1, SURF2, SUSD1, SUSD6, SUZ12, SV2A, SV2C, SVEP1, SVIL, SVOPL, SWAP70, SWSAP1, SWT1, SYBU, SYCE1L, SYF2, SYK, SYMPK,
SYNCRIP, SYNE1, SYNGAP1, SYNGR2, SYNPO, SYPL1, SYPL2, SYS1, SYT1, SYT14, SYT17, SYT2, SYTL2, SYTL3, TAB2, TACC1, TADA2B, TAF13, TAF15, TAF1C, TAF1D, TAF4, TAF5, TAF6L, TAFA2,
TAFAZZIN, TAGAP, TAGLN2, TAL1, TALDO1, TAMALIN, TANC1, TAOK3, TAP2, TAPBP, TAPT1, TASOR, TASOR2, TATDN3, TBC1D1, TBC1D10B, TBC1D12, TBC1D15, TBC1D16, TBC1D17, TBC1D2, TBC1D22A, TBC1D23, TBC1D2B, TBC1D4,
TBC1D5, TBC1D8, TBC1D8B, TBC1D9, TBCD, TBL1X, TBL3, TBPL1, TBX1, TCAIM, TCEANC, TCF25, TCF4, TCF7L2, TCN1, TCN2, TCP11L1, TCP11L2, TDP1, TDP2, TDRD3, TDRD9, TECPR1, TEDC1, TEKTIP1,
TENM2, TENM3, TENM4, TENT5A, TENT5B, TERF2IP, TESK2, TET2, TET3, TEX11, TEX264, TEX9, TFAM, TFAP2A, TFAP2C, TFCP2, TFE3, TFEB, TFEC, TFG, TFPI, TG, TGFB1I1, TGFB3, TGFBR3,
TGIF1, TGM2, TH, THAP12, THAP2, THAP3, THAP6, THAP9, THBD, THNSL1, THOC1, THRB, THSD4, TIA1, TIAL1, TIAM1, TIAM2, TICAM1, TICAM2, TIFAB, TIGD1, TIMELESS, TIMM17A, TIMM8A, TIMP1,
TIMP2, TIPARP, TIPE1, TIPE2, TIPRL, TJP3, TK2, TKFC, TLCD1, TLE1, TLE4, TLK1, TLK2, TLN2, TLNRD1, TLR1, TLR4, TLR5, TLR7, TLR8, TLX1, TM2D3, TM4SF1, TM4SF19, TMA16,
TMBIM1, TMBIM6, TMC4, TMC6, TMC8, TMED7, TMEM116, TMEM121B, TMEM123, TMEM127, TMEM130, TMEM131, TMEM132A, TMEM14B, TMEM156, TMEM160, TMEM161B, TMEM164, TMEM165, TMEM167B, TMEM201, TMEM216, TMEM217, TMEM218, TMEM220,
TMEM252, TMEM255B, TMEM260, TMEM33, TMEM37, TMEM38B, TMEM39A, TMEM40, TMEM41A, TMEM44, TMEM51, TMEM52B, TMEM53, TMEM63B, TMEM64, TMEM65, TMEM67, TMEM69, TMEM71, TMEM79, TMEM86A, TMEM87B, TMEM91, TMEM94, TMIGD3,
TMSB10, TMSB4X, TMT1B, TMTC4, TMX1, TNF, TNFAIP2, TNFAIP3, TNFAIP8, TNFRSF10B, TNFRSF1A, TNFRSF1B, TNFRSF8, TNFRSF9, TNFSF10, TNFSF11, TNFSF12, TNFSF13, TNFSF13B, TNFSF15, TNFSF4, TNFSF9, TNIP1, TNIP3, TNKS,
TNNI2, TNNT3, TNPO2, TNRC18, TNRC6B, TNS1, TNS2, TNS3, TOB1, TOB2, TOE1, TOMM40, TOMM70, TOP2B, TOP3A, TOPORS, TP53BP1, TP53BP2, TP53I11, TP53INP2, TP63, TP73, TPD52, TPGS2, TPI1,
TPM2, TPM3, TPM4, TPPP2, TRA2B, TRABD2B, TRAF3, TRAF3IP3, TRAF4, TRAJ31, TRAJ7, TRAK1, TRAM2, TRANK1, TRAPPC14, TRAPPC3, TRAPPC8, TRAPPC9, TRAV12-2, TRAV26-1, TRBV11-3, TRBV17, TRBV2, TREM1, TREM2,
TREX1, TRGJP1, TRGJP2, TRIB1, TRIM13, TRIM2, TRIM21, TRIM22, TRIM24, TRIM25, TRIM28, TRIM29, TRIM31, TRIM34, TRIM36, TRIM38, TRIM39, TRIM41, TRIM46, TRIM47, TRIM5, TRIM69, TRIM8, TRIM9, TRIO,
TRIP12, TRIP13, TRIR, TRMT112, TRMT13, TRMT5, TRMT9B, TRPM2, TRPM4, TRPS1, TRPT1, TSACC, TSC1, TSC22D1, TSC22D3, TSC22D4, TSEN54, TSFM, TSGA10, TSHZ1, TSHZ2, TSKU, TSLIG3B, TSLP, TSPAN10,
TSPAN14, TSPAN18, TSPAN31, TSPAN32, TSPOAP1, TSSK3, TSTD2, TTC21B, TTC24, TTC3, TTC39A, TTC39C, TTC4, TTC9C, TTI1, TTI2, TTLL3, TTLL4, TTLL9, TTPA, TTYH1, TTYH3, TUBA1B, TUBA1C, TUBA4A,
TUBB2A, TUBB6, TUBGCP2, TUBGCP3, TUFT1, TULP2, TUT1, TWSG1, TXN, TXN2, TXNDC11, TXNDC12, TXNIP, TXNL1, TXNL4A, TXNL4B, TXNRD1, TXNRD2, TYK2, TYRO3, TYROBP, TZMP1, U2AF2, UBA52, UBAC2,
UBALD2, UBAP2L, UBASH3B, UBB, UBC, UBE2B, UBE2D2, UBE2E1, UBE2G1, UBE2I, UBE2L5, UBE2L6, UBE2M, UBE2N, UBE2Q1, UBE2R2, UBE2S, UBE2Z, UBE4B, UBOX5, UBQLN1, UBQLN2, UBR2, UBR3, UBR4,
UBR5, UBTD2, UBTF, UBXN2B, UCKL1, UCP2, UFSP1, UGCG, UGP2, UGT8, UIMC1, ULK1, ULK3, ULK4, UNC119, UNC80, UPP2, UQCC1, UQCC2, UQCR10, USHBP1, USP1, USP11, USP14, USP15,
USP16, USP22, USP25, USP3, USP32, USP34, USP35, USP36, USP38, USP39, USP49, USP54, USP7, USP8, USPL1, UST, UTP6, UTRN, UVRAG, VAC14, VAMP5, VAPA, VARS2, VASP, VAV1,
VAV3, VCAM1, VCP, VCPIP1, VDAC2, VEGFA, VEPH1, VEZF1, VGF, VGLL4, VILL, VIM, VKORC1, VKORC1L1, VMP1, VNN2, VOPP1, VPS13D, VPS26A, VPS26C, VPS35, VPS37B, VPS41, VPS52, VPS72,
VPS9D1, VSIG2, VSIG8, VSTM2A, VTI1A, VWA7, VWA8, WAC, WAPL, WARS1, WARS2, WASF1, WASHC2A, WASHC2C, WASHC5, WBP1L, WBP2, WDCP, WDFY2, WDFY3, WDFY4, WDPCP, WDR1, WDR11, WDR12,
WDR13, WDR25, WDR46, WDR55, WDR6, WDR62, WDR7, WDR74, WDR75, WDR81, WDR87, WFDC1, WFDC3, WHR1, WHRN, WIPF1, WIPF2, WLS, WNK1, WNK3, WNT1, WNT2B, WNT5A, WSB2, WTAP,
WWOX, WWP2, XAF1, XBP1, XIAP, XPC, XPNPEP1, XPNPEP2, XPO1, XPO4, XPO6, XPO7, XPOT, XRCC3, XRCC5, XXYLT1, XYLT1, YAP1, YARS1, YBX1, YBX3, YES1, YIF1B, YIPF3, YIPF4,
YJU2, YJU2B, YME1L1, YPEL3, YPEL4, YPEL5, YTHDF2, YTHDF3, YWHAB, YWHAE, YWHAZ, YY1AP1, ZBED5, ZBED8L, ZBTB10, ZBTB17, ZBTB20, ZBTB21, ZBTB35, ZBTB37, ZBTB4, ZBTB40, ZBTB47, ZBTB6, ZBTB7B,
ZBTB7C, ZC2HC1A, ZC2HC1C, ZC3H12A, ZC3H12C, ZC3H18, ZC3H4, ZC3H7A, ZC3H8, ZCCHC17, ZCCHC2, ZCCHC24, ZCCHC8, ZCWPW1, ZCWPW2, ZDHHC1, ZDHHC12, ZDHHC13, ZDHHC14, ZDHHC17, ZDHHC24, ZEB1, ZEB2, ZFAND3, ZFAND5,
ZFAND6, ZFC3H1, ZFHX2, ZFHX3, ZFHX4, ZFP36, ZFPM2, ZFYVE1, ZFYVE16, ZFYVE21, ZFYVE26, ZGLP1, ZIC2, ZMAT5, ZMIZ1, ZMIZ2, ZMPSTE24, ZMYM1, ZMYM3, ZMYND15, ZMYND8, ZNF106, ZNF114, ZNF117, ZNF142,
ZNF143, ZNF148, ZNF18, ZNF19, ZNF195, ZNF197, ZNF213, ZNF217, ZNF219, ZNF24, ZNF253, ZNF254, ZNF264, ZNF273, ZNF274, ZNF275, ZNF276, ZNF280C, ZNF280D, ZNF282, ZNF286A, ZNF286B, ZNF292, ZNF318, ZNF326,
ZNF333, ZNF334, ZNF335, ZNF33A, ZNF33B, ZNF345, ZNF358, ZNF366, ZNF384, ZNF385A, ZNF385C, ZNF395, ZNF425, ZNF43, ZNF438, ZNF441, ZNF444, ZNF45, ZNF462, ZNF48, ZNF487, ZNF490, ZNF503, ZNF511, ZNF511-PRAP1,
ZNF512B, ZNF518A, ZNF521, ZNF524, ZNF528, ZNF561, ZNF574, ZNF575, ZNF579, ZNF580, ZNF581, ZNF584, ZNF592, ZNF609, ZNF613, ZNF616, ZNF623, ZNF627, ZNF641, ZNF646, ZNF654, ZNF655, ZNF668, ZNF670, ZNF670-ZNF695,
ZNF672, ZNF674, ZNF680, ZNF684, ZNF687, ZNF701, ZNF703, ZNF706, ZNF710, ZNF711, ZNF764, ZNF771, ZNF773, ZNF775, ZNF780A, ZNF787, ZNF788P, ZNF790, ZNF813, ZNF821, ZNF827, ZNF839, ZNF846, ZNF850, ZNF878,
ZNFX1, ZNHIT1, ZNRF1, ZNRF2, ZNRF3, ZSCAN31, ZSCAN5A, ZSCAN9, ZSWIM6, ZSWIM7, ZSWIM9, ZWILCH
